GO term: positive regulation of cytoplasmic translational elongation
Species: Danio rerio
Database: Gene Ontology annotations
Description: Any process that activates or increases the frequency, rate or extent of cytoplasmic translational elongation.
Identifier: GO:1900249
Synonyms: up regulation of cytoplasmic translational elongation; up-regulation of cytoplasmic translational elongation; upregulation of cytoplasmic translational elongation
Parent terms: is a positive regulation of translational elongation; is a regulation of cytoplasmic translational elongation
Regulates: positively regulates cytoplasmic translational elongation
Aspect: biological process
Evidence codes: ISS sequence or structural similarity

Genes annotated directly (1):
- smyd5 (SMYD family member 5): involved in, ISS
